Organism: Homo sapiens
Source: Harmonizome dataset GO Molecular Function Annotations 2025
Set type: molecular function
Association: gene-molecular function associations from curated gene annotations
Measurement: association by literature curation

Genes (23):
- ALG1 (ALG1 chitobiosyldiphosphodolichol beta-mannosyltransferase)
- ALG11 (ALG11 alpha-1,2-mannosyltransferase)
- ALG12 (ALG12 alpha-1,6-mannosyltransferase)
- ALG1L2 (ALG1 chitobiosyldiphosphodolichol beta-mannosyltransferase like 2)
- ALG2 (ALG2 alpha-1,3/1,6-mannosyltransferase)
- ALG3 (ALG3 alpha-1,3- mannosyltransferase)
- ALG9 (ALG9 alpha-1,2-mannosyltransferase)
- DPM1 (dolichyl-phosphate mannosyltransferase subunit 1, catalytic)
- DPY19L1 (dpy-19 like C-mannosyltransferase 1)
- DPY19L2 (dpy-19 like 2)
- DPY19L3 (dpy-19 like C-mannosyltransferase 3)
- DPY19L4 (dpy-19 like 4)
- PIGB (phosphatidylinositol glycan anchor biosynthesis class B)
- PIGM (phosphatidylinositol glycan anchor biosynthesis class M)
- PIGV (phosphatidylinositol glycan anchor biosynthesis class V)
- PIGZ (phosphatidylinositol glycan anchor biosynthesis class Z (Gwada blood group))
- POMT1 (protein O-mannosyltransferase 1)
- POMT2 (protein O-mannosyltransferase 2)
- QTMAN (queuosine-tRNA mannosyltransferase)
- TMTC1 (transmembrane O-mannosyltransferase targeting cadherins 1)
- TMTC2 (transmembrane O-mannosyltransferase targeting cadherins 2)
- TMTC3 (transmembrane O-mannosyltransferase targeting cadherins 3)
- TMTC4 (transmembrane O-mannosyltransferase targeting cadherins 4)

Gene set: mannosyltransferase activity
Catalysis of the transfer of a mannosyl group to an acceptor molecule, typically another carbohydrate or a lipid. (Gene Ontology, GO_0000030)
Link: http://amigo.geneontology.org/amigo/term/GO:0000030
